GO term: cytosol
Species: Caenorhabditis elegans
Database: Gene Ontology annotations
Description: The part of the cytoplasm that does not contain organelles but which does contain other particulate matter, such as protein complexes.
Identifier: GO:0005829
Parent terms: is a cellular anatomical structure; part of cytoplasm
Child terms with annotated genes: phosphopyruvate hydratase complex (1); chaperonin-containing T-complex (9); 6-phosphofructokinase complex (2); ribonucleoside-diphosphate reductase complex (1); guanylate cyclase complex, soluble (7); cytosolic ribosome (92); canonical inflammasome complex (1); ER membrane insertion complex (3); Las1 complex (1); presynaptic cytosol (2); molybdopterin adenylyltransferase complex (1); sulfurtransferase complex (5)
Aspect: cellular component
Evidence codes: HDA high-throughput direct assay; IBA biological aspect of ancestor; IDA direct assay; IEA electronic annotation; IMP mutant phenotype; ISS sequence or structural similarity; NAS non-traceable author statement; TAS traceable author statement

Genes annotated directly (75):
- ebax-1 (SWIM-type domain-containing protein): located in, IDA (part of neuron) PMID:24012004; TAS
- gsr-1 (Glutathione reductase, mitochondrial): is active in, IDA PMID:23593298; IBA
- mtm-6 (Phosphatidylinositol-3,5-bisphosphate 3-phosphatase MTMR6;phosphatidylinositol-3,5-bisphosphate 3-phosphatase): located in, IDA PMID:14565969
- paf-2 (Platelet-activating factor acetylhydrolase homolog 2): located in, ISS PMID:15340150
- ubc-25 (Ubiquitin-conjugating enzyme E2 25): located in, IDA (part of ventral nerve cord; part of dorsal nerve cord; part of lateral nerve cord; part of muscle cell; existence overlaps WBls:0000058) PMID:12763049
- wah-1 (Pyr_redox_2 domain-containing protein): located in, IDA PMID:12446902
- dnj-11 (DnaJ homolog subfamily C member 2): is active in, IBA | located in, IDA PMID:18399720
- aco-1 (Cytoplasmic aconitate hydratase): is active in, IBA | located in, IDA PMID:12438312; IEA
- bar-1 (Beta-catenin/armadillo-related protein 1): located in, IDA PMID:15820693
- sip-1 (Stress-induced protein 1): located in, IDA PMID:8939966
- tbc-8 (Rab GTPase-activating protein tbc-8): located in, IDA PMID:22654674
- ipla-1 (Intracellular phospholipase A1): located in, IDA PMID:18497747
- ltah-1.1 (Aminopeptidase ltah-1.1): is active in, IBA | located in, IDA PMID:9774412
- kin-2 (cAMP-dependent protein kinase regulatory subunit): is active in, IBA | located in, IDA PMID:2303451; IEA
- pck-3 (phosphoenolpyruvate carboxykinase (GTP)): is active in, IBA | located in, ISS PMID:26631730
- pak-1 (Serine/threonine-protein kinase pak-1): located in, IDA PMID:8824291; IEA
- pptr-1 (Serine/threonine-protein phosphatase 2A regulatory subunit pptr-1): is active in, IBA | located in, IDA PMID:19249087
- rhi-1 (putative rho GDP-dissociation inhibitor): is active in, IBA | located in, IDA PMID:10583406
- lin-23 (F-box domain-containing protein;F-box/WD repeat-containing protein lin-23): located in, IDA PMID:20053685
- gcn-1 (TOG domain-containing protein): is active in, IBA | located in, ISS PMID:25101958
- pie-1 (Pharynx and intestine in excess protein 1): is active in, IBA | located in, IDA PMID:10983990
- rde-2 (CABIT domain-containing protein;SH2 domain-containing protein): located in, IDA PMID:15653635
- dkf-2 (Serine/threonine-protein kinase dkf-2): is active in, IBA | located in, IDA PMID:17728253; IDA PMID:19671928
- paf-1 (1-alkyl-2-acetylglycerophosphocholine esterase): located in, ISS PMID:15340150
- vps-37 (VPS37 C-terminal domain-containing protein): located in, IDA PMID:17895996
- dcr-1 (Death-promoting deoxyribonuclease): located in, IDA PMID:11641272; IDA PMID:16439208; IEA
- pmk-1 (Mitogen-activated protein kinase pmk-1): located in, IDA PMID:20133945
- gld-1 (Female germline-specific tumor suppressor gld-1): located in, IDA PMID:11562350; IDA PMID:15707894
- sams-3 (putative S-adenosylmethionine synthase 3): is active in, IBA | located in, ISS PMID:23496871
- cdc-42 (Cell division control protein 42 homolog): located in, IDA PMID:24632947
- tsn-1 (Staphylococcal nuclease domain-containing protein 1): is active in, IBA | located in, IDA PMID:14508492
- sams-1 (putative S-adenosylmethionine synthase 1): is active in, IBA | located in, ISS PMID:23496871
- egl-4 (cGMP-dependent protein kinase;cGMP-dependent protein kinase egl-4): located in, IDA (part of AWC) PMID:20011101
- hid-1 (Protein HID1): is active in, IBA | located in, IDA PMID:21250940
- ced-4 (Cell death protein 4): located in, IDA PMID:9027313; IDA PMID:9742122; IEA
- moc-3 (Molybdopterin-synthase sulfurtransferase): located in, IEA; ISS
- arl-6 (ADP-ribosylation factor-like protein 6): located in, IDA PMID:15314642
- gpx-1 (Glutathione peroxidase 1): is active in, IDA (part of intestinal cell) PMID:25200408
- sod-1 (Superoxide dismutase): located in, IDA PMID:19056880; IMP PMID:19282511
- dve-1 (Homeobox protein dve-1): located in, IDA PMID:30642431; IDA PMID:32789178; IEA
- gpa-7 (Guanine nucleotide-binding protein alpha-7 subunit): located in, IDA PMID:18629017
- mtm-1 (Phosphatidylinositol-3,5-bisphosphate 3-phosphatase mtm-1): located in, IDA PMID:12788949; IDA PMID:21490059
- ceh-6 (Homeobox protein ceh-6): located in, IDA PMID:17660295
- crtc-1 (CREB-regulated transcription coactivator 1 homolog): located in, IDA PMID:21331044; IEA
- moc-6 (Molybdopterin synthase sulfur carrier subunit): located in, IEA; ISS
- ubl-5 (Ubiquitin-like protein 5): is active in, IBA | located in, IDA PMID:16816413
- mtm-9 (Myotubularin-related protein 9): located in, IDA PMID:14565969
- F46F11.1 (Inositol hexakisphosphate and diphosphoinositol-pentakisphosphate kinase): is active in, IBA | located in, ISS; IEA
- dgk-1 (Diacylglycerol kinase): located in, IDA PMID:15563467
- pkc-2 (Protein kinase C;Protein kinase C-like 2): located in, IDA PMID:9045693
- pmt-1 (Phosphoethanolamine N-methyltransferase 1): located in, ISS PMID:17313371
- pcm-1 (Protein-L-isoaspartate O-methyltransferase): located in, IDA PMID:7662659; IEA
- pck-1 (Phosphoenolpyruvate carboxykinase): is active in, IBA | located in, HDA (part of body wall muscle cell) PMID:21611156
- atg-5 (Autophagy-related protein 5): located in, NAS PMID:24185444
- dpyd-1 (Dihydropyrimidine dehydrogenase): is active in, IBA | located in, ISS; IEA
- bpnt-1 (3'(2'),5'-bisphosphate nucleotidase 1): located in, NAS (part of ASJ) PMID:27397889
- pkc-3 (Protein kinase C-like 3): located in, IDA PMID:9422779
- Y54E10A.11 (E3 ubiquitin-protein ligase listerin): is active in, IBA | located in, ISS; IEA
- dbt-1 (Lipoamide acyltransferase component of branched-chain alpha-keto acid dehydrogenase complex, mitochondrial): located in, IDA PMID:26683372; IEA
- mvb-12 (Multivesicular body subunit 12A): is active in, IBA | located in, IDA PMID:17895996
- T07F12.1 (Steroid-phosphate phosphatase): located in, IDA PMID:17348005; IEA
- ulp-2 (Ubiquitin-like protease 2;Ubiquitin-like protease family profile domain-containing protein): located in, IDA PMID:26412237; IEA
- uev-1 (Ubiquitin-conjugating enzyme E2 ): located in, IDA PMID:21179194; IEA
- hars-1 (Histidine--tRNA ligase): is active in, IBA | located in, ISS PMID:21464306
- dnpp-1 (Aspartyl aminopeptidase): is active in, IDA PMID:23427264; IBA | located in, IEA
- mut-7 (Exonuclease mut-7): located in, IDA PMID:15653635; IDA (part of somatic cell) PMID:24684932
- cha-1 (Choline O-acetyltransferase): located in, IDA PMID:18041778
- nhr-22 (Nuclear hormone receptor family member nhr-22): located in, IDA PMID:18629017
- ssu-1 (Sulfotransferase ssu-1): located in, IDA PMID:16567400; IEA
- gpx-7 (Glutathione peroxidase): is active in, IDA (part of intestinal cell) PMID:25200408
- moag-4 (Modifier of protein aggregation 4): is active in, IBA | located in, IDA PMID:20723760; IEA
- egl-1 (Programmed cell death activator egl-1): located in, IDA PMID:9837929
- hsp-1 (Heat shock protein hsp-1): is active in, IBA | located in, IDA PMID:19858203
- daf-8 (Smad protein daf-8): located in, IDA PMID:20081192
- lgg-3 (Ubiquitin-like protein atg-12): located in, NAS PMID:24185444

Genes annotated directly: is active in, IBA (371):
abce-1, acly-1, aco-2, adah-1, adh-5, adk-1, adsl-1, aex-3, ahsa-1, aldo-1, aldo-2, alh-11, alh-12, anmt-1, anmt-2, anmt-3, argn-1, asns-1, asns-2, atg-3, ath-1, B0228.7, bag-1, bicd-1, C01C4.3,
C01G5.5, C01H6.4, C02G6.2, C04E6.5, C05C8.7, C07D8.6, C11D2.7, C23G10.2, C24G6.8, C34F6.9, C35D6.4, C36A4.4, C37H5.14, C44H4.6, C46H11.2, C53H9.2, C56G3.2, ccch-1, ccch-2, ccch-5, cdc-48.1, cdc-48.2, cdd-1, cdd-2, cdk-14,
cee-1, clk-2, cpin-1, cup-15, cyld-1, cyn-9, D2005.3, daf-18, daf-41, dao-3, dars-1, dct-13, dhp-1, dhp-2, dkf-1, dnj-12, dnj-13, dnj-19, dom-3, dph-3, dpy-23, dsh-1, dsh-2, ears-1, eef-1B.1,
eef-1B.2, eef-2, eftu-2, egl-45, eif-2D, eif-6, elpc-1, emb-8, eol-1, exc-15, exc-7, F07A11.4, F07A11.5, F07D3.3, F07H5.10, F08F8.7, F08G12.1, F11F1.1, F21D5.7, F25B5.5, F25B5.6, F27D4.4, F35B3.3, F38B2.4, F38B6.4,
F38C2.7, F39B2.3, F42A10.9, F42A6.6, F44A2.5, F44E5.4, F44E5.5, F44E7.4, F46C5.6, F47F2.1, F49C12.9, F52B11.2, F52C12.6, F53F1.2, F53F1.3, F54H12.2, F56A4.3, F56A4.4, farl-11, fdps-1, fozi-1, fre-1, frl-1, gale-1, gbh-1,
gcn-2, gdi-1, gid-8, gla-3, glrx-3, gmps-1, got-1.2, gpd-1, gpd-2, gpd-3, gpd-4, gpdh-1, gpdh-2, gpi-1, gsk-3, gskl-1, gss-1, gst-1, gst-10, gst-23, gst-25, gst-41, gtbp-1, gyf-1, hap-1,
heri-1, hosl-1, hprt-1, hsb-1, hsp-110, hsp-70, hsp-90, hxk-1, hxk-2, hxk-3, icd-1, idh-1, imph-1, jmjd-5, K07C5.2, K08E4.2, K10C3.5, kin-1, kin-3, larp-1, larp-5, lbp-5, lbp-6, lbp-7, lbp-8,
lbp-9, lcmt-1, let-92, lhpp-1, lin-46, lip-1, ltah-1.2, lyst-1, M01G12.14, M01G12.7, M01G12.9, M02B7.2, map-1, maph-1.1, maph-1.2, maph-1.3, mars-1, math-33, mdh-1, mekk-3, metr-1, mex-1, mex-5, mex-6, mig-5,
moc-1, moc-2, moe-3, mthf-1, mtk-1, mtrr-1, mvk-1, nfs-1, nlt-1, nmt-1, obr-1, obr-2, obr-3, obr-4, oma-1, oma-2, paa-1, pab-1, pab-2, paic-1, pas-3, pbs-1, pbs-2, pbs-3, pbs-4,
pbs-5, pbs-6, pbs-7, pck-2, pde-2, pdxk-1, pef-1, pfkb-1.1, pfkb-1.2, pgk-1, pgm-1, phip-1, pinn-1, png-1, pnk-1, pnk-4, pnp-1, pnpt-1, pos-1, ppfr-4, pph-5, ppm-1.A, pptr-2, prdx-2, prdx-3,
prdx-6, prmt-5, prx-1, prx-5, prx-6, psmd-9, pygl-1, pyr-1, qars-1, R02D3.8, R04B5.5, R04B5.6, R06C7.6, R08D7.7, R102.4, rabx-5, rack-1, rad-23, ran-2, rep-1, rga-5, rho-1, ric-8, rin-1, riok-1,
riok-2, riok-3, rme-4, rml-3, rnp-9, rnr-2, rpap-2, rpn-9, rps-18, rps-3A, sams-4, sams-5, saps-1, sav-1, sel-2, set-27, set-29, shpk-1, smd-1, spds-1, ssb-1, sup-26, sur-6, T04G9.4, T05H10.1,
T07F10.3, T07F12.4, T12D8.10, T22F3.2, T23D8.3, T24B8.7, T25B9.9, T28H10.1, tag-296, tag-30, tag-96, tct-1, tkt-1, tpk-1, tpp-2, trpp-3, trx-1, trxr-2, tth-1, txdc-17, txl-1, tyms-1, uba-5, ubc-14, ubql-1,
ubxn-2, unc-33, unc-41, unc-51, unc-57, upp-1, uri-1, usp-33, usp-46, usp-48, usp-5, usp28, vps-28, W01B11.6, W02H5.8, W03F8.4, wdr-4, xpo-2, Y105C5A.24, Y105E8A.1, Y116A8C.19, Y116A8C.20, Y38F2AR.12, Y39G8B.1, Y39G8B.2,
Y45G12C.3, Y47G6A.18, Y47H10A.3, Y47H10A.4, Y47H10A.5, Y48E1C.2, Y48G10A.1, Y54E2A.4, Y55F3AR.2, Y57G11C.3, Y60A9.3, Y70C5C.1, Y71H2AM.3, Y82E9BR.14, ZC443.1, ZK1290.5, ZK632.4, ZK688.9, ZK970.8, znf-622, zyg-1

Genes annotated directly: located in, IEA (91):
blos-1 C25H3.14 C25H3.3 C26D10.3 C30B5.2 C50F4.16 C52B9.4 cct-2 cln-3.1 cln-3.2 cox-19 cpx-1 ctg-1 D1069.3 dapk-1 ddl-2 drp-1 eif-2Balpha eif-2Bbeta eif-2Bdelta eif-2Bepsilon eif-2beta eif-2Bgamma F32D8.13 gfrp-1
let-754 M01F1.9 M04C9.3 mcm-5 mon-2 ntl-4 pad-1 pdcd-2 ptrn-1 qui-1 rab-11.1 rab-14 rab-6.1 rab-6.2 rars-1 rbg-3 ril-2 rme-8 rpc-2 rpl-27 rpl-36 rpl-6 rps-21 rps-23 rps-26
rps-28 rps-29 sar-1 scly-1 sedl-1 snr-1 snr-2 snr-3 snr-4 snr-5 snr-6 snr-7 snx-1 soap-1 strt-10 strt-7 swip-10 T03F1.12 T10F2.5 T19A6.1 tat-5 tbc-1 tbc-10 trpp-10 trpp-9
unc-18 unc-69 urm-1 vps-26 vps-29 vps-35 vps-41 vps-50 vps-51 vps-52 vps-53 vps-54 vti-1 Y105E8A.14 Y74C10AL.2 ZK512.4

Genes annotated directly: located in, TAS (4):
- ced-10 (Ras-related protein ced-10)
- cutc-1 (Copper homeostasis protein cutC homolog)
- atfs-1 (Stress activated transcription factor atfs-1)
- sax-3 (Protein sax-3)

Genes annotated directly: located in, ISS (6):
- tut-1 (Cytoplasmic tRNA 2-thiolation protein 1)
- R74.7 (Putative tRNA (cytidine(32)/guanosine(34)-2'-O)-methyltransferase)
- rpl-13 (Large ribosomal subunit protein eL13)
- sorf-1 (Suppressor of organelle fusion 1)
- sorf-2 (Suppressor of organelle fusion 2)
- mel-26 (Protein maternal effect lethal 26;Protein roadkill)

Genes annotated directly: is active in, IBA | located in, IEA (10):
gspd-1, atic-1, erfa-1, nmrk-1, pdr-1, atg-13, Y48B6A.13, flcn-1, acly-2, C32E8.9

Genes annotated directly: is active in, IBA | located in, ISS (9):
- tut-2 (Cytoplasmic tRNA 2-thiolation protein 2)
- ahcy-1 (Adenosylhomocysteinase)
- rme-6 (Receptor-mediated endocytosis protein 6)
- acsd-1 (2-amino-3-carboxymuconate-6-semialdehyde decarboxylase)
- R06F6.8 (Guanine nucleotide exchange factor subunit R06F6.8)
- sars-1 (putative serine--tRNA ligase, cytoplasmic)
- nprt-1 (Nicotinate phosphoribosyltransferase)
- trxr-1 (Thioredoxin reductase 1;thioredoxin-disulfide reductase)
- nubp-1 (Cytosolic Fe-S cluster assembly factor NUBP1 homolog)

Complexes and other annotated entities (3):
- tat-5-mon-2-pad-1, golgi transporter complex: located in, IEA
- GARP tethering complex: located in, IEA
- ATG12-ATG5 complex: located in, NAS PMID:24185444

Further genes annotated to more specific terms (106):
- rpl-11.1 (Large ribosomal subunit protein uL5A)
- mig-10 (Abnormal cell migration protein 10)
- rps-24 (Small ribosomal subunit protein eS24)
- rpl-29 (60S ribosomal protein L29)
- ubq-1 (Ubiquitin-related)
- rps-15 (Small ribosomal subunit protein uS19)
- rpl-24 (Large ribosomal subunit protein eL24)
- rpl-35A (Large ribosomal subunit protein eL33)
- rplp-2.2 (Large ribosomal subunit protein P2)
- rpl-19 (Large ribosomal subunit protein eL19)
- rpl-27A (Large ribosomal subunit protein uL15)
- rpl-8 (Large ribosomal subunit protein uL2)
- cct-4 (T-complex protein 1 subunit delta)
- rpl-28 (Large ribosomal subunit protein eL28)
- gcy-33 (Soluble guanylate cyclase gcy-33;guanylate cyclase)
- rps-2 (Small ribosomal subunit protein uS5)
- rps-10 (Plectin/eS10 N-terminal domain-containing protein)
- rpl-39 (Large ribosomal subunit protein eL39)
- rpl-14 (Large ribosomal subunit protein eL14)
- rps-17 (Small ribosomal subunit protein eS17)
- rpl-34 (Large ribosomal subunit protein eL34)
- ZK688.5 (Ubiquitin-like domain-containing protein)
- rpl-37.2 (Large ribosomal subunit protein eL37)
- T07A9.14 (Small ribosomal subunit protein eS24)
- rpl-37A (Large ribosomal subunit protein eL43)
- rpl-18A (Large ribosomal subunit protein eL20)
- rpl-12 (Large ribosomal subunit protein uL11)
- rps-3 (Small ribosomal subunit protein uS3)
- rplp-2.1 (Large ribosomal subunit protein P2)
- rpl-10L (Large ribosomal subunit protein uL16)
- F53G2.12 (Complex 1 LYR protein domain-containing protein;Complex1_LYR_dom domain-containing protein)
- ubq-2 (Ubiquitin)
- rpl-23A.1 (Large ribosomal subunit protein uL23A)
- rpl-11.2 (Large ribosomal subunit protein uL5B)
- cct-8 (CCT-theta;T-complex protein 1 subunit theta)
- pfk-1.1 (ATP-dependent 6-phosphofructokinase 1)
- rpl-5 (Large ribosomal subunit protein uL18)
- rps-27 (Small ribosomal subunit protein eS27)
- rps-9 (Small ribosomal subunit protein uS4)
- rpl-30 (Large ribosomal subunit protein eL30)
- rps-14 (Small ribosomal subunit protein uS11)
- rpl-18 (Large ribosomal subunit protein eL18)
- fau-1 (Ubiquitin-like domain-containing protein)
- rpl-32 (60S ribosomal protein L32)
- rps-12 (Small ribosomal subunit protein eS12)
- rps-20 (Small ribosomal subunit protein uS10)
- F14D2.11 (Ubiquitin-like domain-containing protein)
- sgt-1 (SGTA homodimerization domain-containing protein)
- rpl-36A (Large ribosomal subunit protein eL42)
- rpl-17 (Large ribosomal subunit protein uL22)
- rpl-21 (Large ribosomal subunit protein eL21)
- rpl-9 (Large ribosomal subunit protein uL6)
- abcf-3 (ABC transporter domain-containing protein)
- cct-5 (T-complex protein 1 subunit epsilon)
- gcy-36 (Soluble guanylate cyclase gcy-36)
- rpl-35 (Large ribosomal subunit protein uL29)
- gcy-31 (Soluble guanylate cyclase gcy-31;guanylate cyclase)
- laf-1 (ATP-dependent RNA helicase laf-1)
- cct-1 (T-complex protein 1 subunit alpha)
- rps-5 (Small ribosomal subunit protein uS7)
- alfa-1 (ALS/FTD Associated gene homolog)
- rpl-23 (Large ribosomal subunit protein uL14)
- F52C6.3 (Ubiquitin-like domain-containing protein)
- adr-1 (A-to-I RNA editing regulator adr-1)
- C16C8.4 (Ubiquitin-like domain-containing protein)
- pfk-1.2 (ATP-dependent 6-phosphofructokinase 2)
- gcy-34 (Soluble guanylate cyclase gcy-34)
- rnr-1 (Ribonucleoside-diphosphate reductase large subunit)
- gcy-35 (Guanylate cyclase domain-containing protein;Soluble guanylate cyclase gcy-35)
- rps-19 (Small ribosomal subunit protein eS19)
- cct-3 (T-complex protein 1 subunit gamma)
- rplp-0 (Large ribosomal subunit protein uL10)
- rps-8 (Small ribosomal subunit protein eS8)
- rps-4 (Small ribosomal subunit protein eS4)
- rpl-7A (Large ribosomal subunit protein eL8)
- rpl-10a (Large ribosomal subunit protein uL1)
- rpl-3 (Large ribosomal subunit protein uL3)
- pelo-1 (Protein pelota homolog)
- rps-15A (Ribosomal Protein, Small subunit)
- rpl-37.1 (Ribosomal protein L37)
- enol-1 (Enolase)
- rpl-15 (Large ribosomal subunit protein eL15)
- rpl-7 (Large ribosomal subunit protein uL30)
- rpl-23A.2 (Large ribosomal subunit protein uL23B)
- F52C6.2 (Ubiquitin-like domain-containing protein)
- rpl-26 (Large ribosomal subunit protein uL24)
- gcy-32 (Soluble guanylate cyclase gcy-32)
- rpl-31 (Large ribosomal subunit protein eL31)
- rps-16 (Small ribosomal subunit protein uS9)
- cct-6 (T-complex protein 1 subunit zeta)
- rpl-38 (Large ribosomal subunit protein eL38)
- rps-11 (Small ribosomal subunit protein uS17)
- rps-13 (Small ribosomal subunit protein uS15)
- gcy-37 (Soluble guanylate cyclase gcy-37)
- cct-7 (T-complex protein 1 subunit eta)
- C16C8.14 (Ubiquitin-like domain-containing protein)
- C16C8.20 (Ubiquitin-like domain-containing protein)
- Y6B3B.9 (C2H2-type domain-containing protein;TRAM domain-containing protein)
- rpl-13A (Large ribosomal subunit protein uL13)
- rpl-4 (Large ribosomal subunit protein uL4)
- rpsa-1 (Small ribosomal subunit protein uS2)
- rps-25 (Small ribosomal subunit protein eS25)
- rps-27A (Ubiquitin-like protein 1)
- C16C8.16 (Ubiquitin-like domain-containing protein)
- rps-7 (Small ribosomal subunit protein eS7)
- rplp-1 (Large ribosomal subunit protein P1)
